Organism: Rattus norvegicus
Source: Reactome, Enrichment Map gene sets
Note: members projected from human orthologs

Genes (3):
- Gnpat (glyceronephosphate O-acyltransferase)
- Dhrs7b (dehydrogenase/reductase 7B)
- Agps (alkylglycerone phosphate synthase)

Pathway: Plasmalogen biosynthesis
Identifier: R-RNO-75896.1
